Set: fatty acid synthase activity (GO:0004312)
Species: Danio rerio
Database: FishEnrichr library GO Molecular Function 2018
Set type: genes annotated to a Gene Ontology molecular function

Genes (12):
elovl7a, elovl6l, elovl5, elovl7b, elovl8b, elovl4b, elovl2, elovl6, elovl4a, elovl1b, elovl8a, elovl1a
